propionyl-CoA carboxylase activity
Caenorhabditis elegans, Gene Ontology annotations

Catalysis of the reaction: ATP + propanoyl-CoA + HCO3- = ADP + phosphate + (S)-methylmalonyl-CoA.

Identifier: GO:0004658
Parent terms: is a CoA carboxylase activity
Aspect: molecular function
Evidence codes: IBA biological aspect of ancestor; IEA electronic annotation; ISS sequence or structural similarity

Genes annotated directly (2):
- pcca-1 (Propionyl-CoA carboxylase alpha chain, mitochondrial): enables, IEA; ISS; IBA
- pccb-1 (Propionyl-CoA carboxylase beta chain, mitochondrial): enables, IEA; IBA
